# decreased inner cell mass proliferation

Organism: Mus musculus (genes given as human orthologs)
Source: Harmonizome dataset MPO Gene-Phenotype Associations
Set type: phenotype
Association: gene-phenotype associations from phenotyping studies of knockout mice
Measurement: association by various assays depending on phenotype

Genes (20):
- COPS5 (COP9 signalosome subunit 5)
- DDX11 (DEAD/H-box helicase 11)
- FNTB (farnesyltransferase, CAAX box, subunit beta)
- GATA6 (GATA binding protein 6)
- GINS4 (GINS complex subunit 4)
- HSD17B12 (hydroxysteroid 17-beta dehydrogenase 12)
- KLF5 (KLF transcription factor 5)
- MIS18A (MIS18 kinetochore protein A)
- NBN (nibrin)
- PALB2 (partner and localizer of BRCA2)
- PAXIP1 (PAX interacting protein 1)
- RECQL4 (RecQ like helicase 4)
- RPTOR (regulatory associated protein of MTOR complex 1)
- SALL4 (spalt like transcription factor 4)
- SERPINB5 (serpin family B member 5)
- SETDB1 (SET domain bifurcated histone lysine methyltransferase 1)
- SMAD4 (SMAD family member 4)
- STAT3 (signal transducer and activator of transcription 3)
- ZNF830 (zinc finger protein 830)
- ZPR1 (ZPR1 zinc finger)

Link: http://www.informatics.jax.org/searches/Phat.cgi?id=MP:0012113
